TFEB
Homo sapiens, Harmonizome dataset ChEA Transcription Factor Targets

transcription factor EB.  (NCBI Entrez Gene Database, 7942)

Link: http://www.ncbi.nlm.nih.gov/gene/7942
Set type: transcription factor
Association: target gene-transcription factor associations from low-throughput or high-throughput transcription factor functional studies
Measurement: association by data aggregation

Genes (799):
AATF ABCB6 ACAD9 ACAP2 ACBD6 ADAM10 ADAMTS6 ADAR ADNP2 AFAP1 AFF4 AFG3L2 AGTRAP AHCYL2 AKAP10 AKAP11 AKR1A1 AKT1S1 ALDH18A1 ALDH3B1 ALG1 ALKBH7 AMDHD2 AMN1 ANKHD1
ANKRD12 ANKRD22 ANLN ANXA6 AP1S2 AP4M1 AP5Z1 APEX1 ARAP1 ARFGEF2 ARHGAP12 ARHGDIA ARMCX3 ARMCX6 ARPC5 ARSK ART5 ASPSCR1 ASXL2 ATF1 ATF4 ATF7IP ATG5 ATM ATOSA
ATP5ME ATP5MF ATP6V0B ATP6V0D1 ATP6V0E1 ATP6V1A ATP6V1C1 ATP6V1E1 ATP6V1G1 ATP6V1H ATP7A BAX BCAS3 BCL6 BECN1 BEX3 BHLHE40 BLOC1S1 BLOC1S3 BMAL2 BMP4 BNIP2 BOLA1 BPTF BROX
BSG BTRC BUB3 C12orf43 C15orf62 C19orf25 C19orf47 C1QTNF2 C5orf22 C9orf85 CACUL1 CALHM5 CALR CAMK1 CAMKK1 CAPN10 CBX6 CC2D1B CCAR1 CCDC32 CCDC51 CCDC77 CCNB1 CCNT1 CCNT2
CCNYL1 CCT3 CD164 CD5L CDC50A CDIP1 CDK20 CDK4 CDK7 CDKN2B CDKN2C CDV3 CELF1 CELSR3 CENPM CEP162 CEP350 CEP57 CEP63 CFL1 CGN CHAF1A CHMP4A CIPC CISD2
CLCA1 CLCN7 CLEC1B CLN3 CLTA CLTC CMC2 CMTR2 CNNM2 CNPY2 COA7 COG5 COL6A4P1 COMMD4 COMMD8 COMMD9 COMTD1 COPS7A COQ4 CORO7 CPEB4 CPLANE1 CREBRF CREG2 CS
CSDE1 CSTB CTH CUL5 CUTA CYP20A1 CYP2B7P CYRIB CYSTM1 CYTH3 D2HGDH DACT3 DARS2 DCPH1 DCTN4 DDIT3 DDIT4 DDR2 DDX39A DDX5 DENND6A DEPDC1 DHDDS DHPS DHX35
DIMT1 DIP2B DLX2 DNAAF19 DNAH17 DNAJB12 DNAJC13 DNAJC16 DNAJC8 DNASE2 DOLK DRC3 DTL DUS3L DUSP1 DUSP22 DUSP3 DUSP7 DVL2 DYRK1A DYRK1B EEF1A1 EEF2 EEPD1 EFCAB13
EFEMP2 EIF1AX EIF1B EIF2B2 EIF3A EIF3B EIF3K EIF4B EIF4E EIF4G1 EIF5A2 ELF3 ELL EMC2 EPC1 EPG5 ERCC6 ERP29 ESYT1 F11 FABP9 FAF1 FAHD1 FAM13A FAM13B
FAM167B FAM174C FAM222B FBXL14 FBXL2 FCMR FDX2 FKBP14 FKBP5 FLCN FLJ36000 FMR1 FNBP4 FNIP1 FNTA FOXM1 FOXRED2 FUBP1 GAA GABARAP GABARAPL1 GADD45A GAS5 GBA1 GBA1LP
GBE1 GEM GEMIN5 GET3 GET4 GIGYF2 GIT2 GJC3 GK GLMP GLYR1 GMNN GMPPB GNA13 GNB2 GNPDA1 GNS GOLGA4 GPATCH11 GPCPD1 GPNMB GPR132 GPSM2 GPX1 GRN
GRPEL2 GTF2A1 GTF2B GTPBP1 GUF1 H2AC19 H2AZ1 HACL2 HAPSTR1 HAUS2 HBP1 HCFC2 HCG4B HDAC4 HDAC5 HDGF HDGFL2 HEATR1 HEXA-AS1 HINFP HIVEP1 HMGCR HMOX1 HNRNPA3 HNRNPD
HNRNPH2 HNRNPM HOGA1 HOXA11-AS HOXA5 HOXB7 HOXC13 HOXC5 HOXD11 HPS1 HPS3 HPS5 HSDL1 HSPA14 HSPBAP1 HUS1 IGF2R INKA2 INSIG1 INTS6 IP6K1 IPO8 IRF9 JPT2 JUN
KANSL1L KAT5 KCNAB2 KDM4C KDM6A KHDRBS1 KHSRP KIAA0513 KLF15 KLHL12 KLHL28 KRTAP9-3 LACTB2 LAMP1 LAMTOR1 LAMTOR4 LATS2 LEFTY2 LGALS1 LIMA1 LIN52 LINC01011 LINC01465 LMTK2 LNPK
LOC100272217 LOC256880 LOC284023 LOC391322 LONP1 LRIG2 LRIG3 LRRC37A3 LRRC58 LRTOMT LTAP1 LZTS2 M6PR MAFF MAP1S MAP2K5 MAPK1 MAPK3 MARCHF8 MAX MBD6 MCM2 MCOLN1 MCRIP1 MCUR1
MED13 MED28 MEGF9 METTL13 MFSD1 MFSD11 MGAT5B MGP MICOS13 MICU1 MIGA2 MIR1281 MIR135B MIR564 MIR611 MIR632 MIR639 MITD1 MLX MMS19 MOSPD2 MRPL27 MRPL48 MRPS15 MRPS18C
MRRF MTCH1 MTCH2 MTHFR MTM1 MTPAP MVP MYDGF MYL12A NAA40 NAA60 NAGLU NAGPA NAPA NARF NDUFS6 NET1 NEU1 NEURL2 NFX1 NLRC5 NOD2 NOL8 NPM1 NPTN
NR1D1 NRBF2 NSL1 NTHL1 NTMT1 NUCLEOLIN NUDCD3 NUDT9 NUP210 OASL OAZ1 ODAD3 OGDH OGDHL OR2S2 OR4S1 ORAI1 ORC4 OSBPL8 OSGEPL1 OSGIN2 OTUD1 OTUD3 PABPN1 PANX1
PATL1 PBXIP1 PC PCGF2 PCM1 PDCD6IP PDE4DIP PDGFB PDP1 PDP2 PDPR PET117 PEX16 PFKFB2 PGAP2 PGM1 PHC3 PHF20 PHF20L1 PHKG2 PIAS4 PICALM PICSAR PIERCE1 PIGC
PIP4K2C PIP4P1 PIP5K1A PKN1 PKN2 PLA2G6 PLAAT3 PLBD2 PLEKHF2 PLEKHS1 PMVK PNPO POLR2A POLR3C PPARGC1A PPCS PPFIBP1 PPM1H PPP2R3C PPT1 PRDM4 PRDX4 PRKAG1 PRMT3 PRPF39
PRPSAP2 PRRC2C PSMA5 PSME3IP1 PTBP1 PTH PTPDC1 PTPN14 PWP1 PWWP2B QTRT1 RAB21 RAB29 RAB3GAP2 RAB5A RAB7A RABGAP1L RAD23A RAD50 RAD9A RAET1K RANGRF RBBP6 RBM15 RBM18
RBM19 RBX1 RC3H2 RCAN1 RCBTB1 RCN2 RELB RETREG2 REV1 RFESD RFK RHEBL1 RHNO1 RIC1 RIMKLB RIMOC1 RITA1 RLF RNASEK RNF146 RNF185 RNF44 RPL13AP5 RPL19 RPL22L1
RPPH1 RPS28 RPUSD4 RRAGB RRAGC S100A6 SAE1 SARM1 SC5D SCAF11 SCAMP3 SCGB1D2 SCO2 SCPEP1 SDHC SDR39U1 SEC11C SEC23IP SENP8 SEPTIN9 SERF2 SF3B1 SGIP1 SGMS1 SGO1
SGTA SH2B3 SH2D5 SHMT1 SIK3 SIRT1 SKAP2 SLC12A6 SLC16A13 SLC25A13 SLC25A26 SLC25A32 SLC25A36 SLC25A38 SLC25A51 SLC26A11 SLC31A2 SLC33A1 SLC35A4 SLC35A5 SLC35B2 SLC35D4 SLC35E3 SLC35F6 SLC36A1
SLC37A3 SLC38A7 SLC39A1 SLC45A2 SLC60A2 SLC61A1 SLC6A12 SLC7A5P2 SMCO3 SMCR8 SMNDC1 SMYD4 SNHG29 SNIP1 SNRNP48 SNRPA SNRPC SNX13 SNX16 SNX2 SOCS2 SOCS5 SOX2 SPAG9 SPART
SPG21 SPINK4 SPNS1 SPOCD1 SPPL3 SRA1 SRBD1 SREK1 SRRD SRSF3 SSR1 SSR3 ST13 ST7 STARD13 STAT6 STK17B STK4 STMN1 STT3A STX4 STX6 SUB1 SUMF1 SUPT16H
SUPV3L1 SYNRG SYT14 TACC2 TADA1 TAF1 TAF6L TAGLN2 TANGO6 TBC1D3F TBCE TBCEL TBK1 TCEAL1 TCEAL8 TDG TEC TEF TEN1 TENT2 TENT5C TEX10 TFCP2 THAP6 THAP8
THNSL1 THRAP3 TIMELESS TIMM13 TIMM44 TIMM8A TIMMDC1 TMC6 TMED10 TMEM102 TMEM126B TMEM14C TMEM53 TNFAIP3 TNK2 TNKS2 TNNI3K TNPO2 TNRC6B TOM1 TOMM20 TOP1MT TOP3B TOPORS TOR3A
TP53INP1 TPP1 TPRA1 TRAF7 TRAPPC2L TRAPPC3 TRAPPC8 TRIM2 TRIM25 TRIM27 TRIP6 TRMO TSC1 TSLIG1 TSLIG3A TSPEAR-AS2 TSR3 TTLL11 TUBA1C TUG1 TXLNG TXNDC11 TXNIP TXNL1 TXNRD1
U2SURP UBA52 UBAP2 UBE2B UBE2Q1 UBE2V1 UBE4B UBXN1 UBXN8 UNC13D UQCRC2 URGCP UROD USP2 USP28 USP32 USP9X UTP11 UTP18 UTP20 UVRAG VAC14 VEPH1 VPS11 VPS18
VPS26A VPS26C VPS33A VPS35 VPS8 WASHC2A WASHC2C WASHC5 WBP2 WDR19 WDR6 WDR81 WLS WWP2 YARS2 YIF1B YTHDF1 ZBTB40 ZC3H11A ZC3H18 ZCCHC8 ZFAND3 ZFAND6 ZFP91 ZFYVE26
ZMYM6 ZNF292 ZNF318 ZNF322 ZNF324 ZNF33A ZNF367 ZNF484 ZNF500 ZNF503 ZNF507 ZNF512 ZNF526 ZNF576 ZNF706 ZNF76 ZNF778 ZNF782 ZNF786 ZNF789 ZNF815P ZNF84 ZNHIT6 ZZZ3
